# EXOSC2

Organism: Homo sapiens
Source: miEAA, miRTarBase mature

microRNAs (132):
hsa-miR-1-3p, hsa-miR-10a-5p, hsa-miR-10b-5p, hsa-miR-1207-5p, hsa-miR-1238-5p, hsa-miR-1257, hsa-miR-1262, hsa-miR-1271-3p, hsa-miR-1271-5p, hsa-miR-1273h-5p, hsa-miR-1276, hsa-miR-1285-3p, hsa-miR-136-5p, hsa-miR-149-3p, hsa-miR-155-5p, hsa-miR-182-5p, hsa-miR-1827, hsa-miR-1910-3p, hsa-miR-194-3p, hsa-miR-196a-3p, hsa-miR-206, hsa-miR-214-5p, hsa-miR-219b-3p, hsa-miR-24-3p, hsa-miR-302f,
hsa-miR-30a-3p, hsa-miR-30b-3p, hsa-miR-30c-1-3p, hsa-miR-30c-2-3p, hsa-miR-3174, hsa-miR-3187-5p, hsa-miR-3188, hsa-miR-3190-3p, hsa-miR-339-5p, hsa-miR-3611, hsa-miR-3689a-3p, hsa-miR-3689b-3p, hsa-miR-3689c, hsa-miR-371a-5p, hsa-miR-371b-5p, hsa-miR-372-5p, hsa-miR-373-5p, hsa-miR-378g, hsa-miR-382-5p, hsa-miR-383-3p, hsa-miR-3929, hsa-miR-4252, hsa-miR-4284, hsa-miR-4312, hsa-miR-4320,
hsa-miR-4421, hsa-miR-4433a-3p, hsa-miR-4437, hsa-miR-4478, hsa-miR-4480, hsa-miR-4481, hsa-miR-4537, hsa-miR-455-3p, hsa-miR-4645-3p, hsa-miR-4649-3p, hsa-miR-4674, hsa-miR-4695-3p, hsa-miR-4701-3p, hsa-miR-4725-5p, hsa-miR-4728-5p, hsa-miR-4736, hsa-miR-4745-5p, hsa-miR-4758-5p, hsa-miR-4763-3p, hsa-miR-4768-3p, hsa-miR-4786-5p, hsa-miR-4797-5p, hsa-miR-484, hsa-miR-485-5p, hsa-miR-508-5p,
hsa-miR-515-5p, hsa-miR-5189-5p, hsa-miR-519e-5p, hsa-miR-541-5p, hsa-miR-542-3p, hsa-miR-550a-3-5p, hsa-miR-550a-5p, hsa-miR-5586-3p, hsa-miR-564, hsa-miR-5690, hsa-miR-5693, hsa-miR-5699-3p, hsa-miR-6077, hsa-miR-612, hsa-miR-6128, hsa-miR-613, hsa-miR-616-5p, hsa-miR-6499-3p, hsa-miR-6511a-5p, hsa-miR-6512-3p, hsa-miR-6514-3p, hsa-miR-6516-5p, hsa-miR-661, hsa-miR-665, hsa-miR-6720-5p,
hsa-miR-6736-5p, hsa-miR-6742-3p, hsa-miR-6746-5p, hsa-miR-6767-3p, hsa-miR-6771-5p, hsa-miR-6776-5p, hsa-miR-6779-5p, hsa-miR-6780a-5p, hsa-miR-6785-5p, hsa-miR-6787-3p, hsa-miR-6788-5p, hsa-miR-6799-5p, hsa-miR-6811-3p, hsa-miR-6849-3p, hsa-miR-6860, hsa-miR-6883-5p, hsa-miR-6884-5p, hsa-miR-7-5p, hsa-miR-7106-5p, hsa-miR-7150, hsa-miR-7151-3p, hsa-miR-7160-5p, hsa-miR-759, hsa-miR-766-3p, hsa-miR-769-5p,
hsa-miR-7705, hsa-miR-7977, hsa-miR-887-5p, hsa-miR-890, hsa-miR-891a-3p, hsa-miR-939-3p, hsa-miR-96-5p
